Organism: Homo sapiens
Source: Harmonizome dataset GO Biological Process Annotations 2025
Set type: biological process
Association: gene-biological process associations from curated gene annotations
Measurement: association by literature curation

Genes (22):
- KIF1B (kinesin family member 1B)
- CHRNA5 (cholinergic receptor nicotinic alpha 5 subunit)
- CHRNA2 (cholinergic receptor nicotinic alpha 2 subunit)
- SH2D3C (SH2 domain containing 3C)
- FCHSD1 (FCH and double SH3 domains 1)
- RIMBP2 (RIMS binding protein 2)
- CHRNA6 (cholinergic receptor nicotinic alpha 6 subunit)
- SLC5A7 (solute carrier family 5 member 7)
- STAC3 (SH3 and cysteine rich domain 3)
- CHRNB2 (cholinergic receptor nicotinic beta 2 subunit)
- RIMBP3B (RIMS binding protein 3B)
- CHRNB4 (cholinergic receptor nicotinic beta 4 subunit)
- TSPOAP1 (TSPO associated protein 1)
- DTNA (dystrobrevin alpha)
- CHRNB1 (cholinergic receptor nicotinic beta 1 subunit)
- CHRNB3 (cholinergic receptor nicotinic beta 3 subunit)
- CHRNA1 (cholinergic receptor nicotinic alpha 1 subunit)
- FCHSD2 (FCH and double SH3 domains 2)
- CHRNA4 (cholinergic receptor nicotinic alpha 4 subunit)
- CHRNA3 (cholinergic receptor nicotinic alpha 3 subunit)
- RIMBP3C (RIMS binding protein 3C)
- RIMBP3 (RIMS binding protein 3)

Gene set: neuromuscular synaptic transmission
The process of communication from a neuron to a muscle, across a synapse. (Gene Ontology, GO_0007274)
Link: http://amigo.geneontology.org/amigo/term/GO:0007274
